# hypophysis morphogenesis

Organism: Mus musculus
Source: Gene Ontology annotations
Aspect: biological process
Evidence codes: IMP mutant phenotype

The process in which the anatomical structures of the hypophysis are generated and organized. The pituitary gland is an endocrine gland that secretes hormones that regulate many other glands.

Genes annotated directly (2):
- Prop1 (paired like homeodomain factor 1): acts upstream of or within, IMP PMID:16678101
- Wnt5a (WNT family member 5A): acts upstream of or within, IMP PMID:15037319

Further genes annotated to more specific terms (1):
Duox2

Identifier: GO:0048850
Synonyms: pituitary gland morphogenesis
Parent terms: is a gland morphogenesis; part of pituitary gland development; part of diencephalon morphogenesis
Child terms with annotated genes: adenohypophysis morphogenesis (1)
